GO term: negative regulation of cell-cell adhesion mediated by cadherin
Species: Drosophila melanogaster
Database: Gene Ontology annotations
Description: Any process that stops, prevents, or reduces the frequency, rate or extent of cell-cell adhesion mediated by cadherin.
Identifier: GO:2000048
Parent terms: is a negative regulation of cell-cell adhesion; is a regulation of cell-cell adhesion mediated by cadherin
Regulates: negatively regulates cell-cell adhesion mediated by cadherin
Aspect: biological process
Evidence codes: IMP mutant phenotype

Genes annotated directly (1):
- N (Notch): involved in, IMP PMID:25521289
